GO term: 1-aminocyclopropane-1-carboxylate synthase activity
Species: Homo sapiens
Database: Gene Ontology annotations
Description: Catalysis of the reaction: S-adenosyl-L-methionine = 1-aminocyclopropane-1-carboxylate + S-methyl-5'-thioadenosine + H+. 1-aminocyclopropane-1-carboxylate (ACC) is a direct precursor of ethylene biosynthesis.
Identifier: GO:0016847
Parent terms: is a carbon-sulfur lyase activity
Aspect: molecular function
Evidence codes: IDA direct assay

Shown not to apply (1):
- ACCS (1-aminocyclopropane-1-carboxylate synthase homolog (inactive)): enables, IDA PMID:11470512
